Organism: Rattus norvegicus
Source: Rat Genome Database disease ontology annotations
Evidence codes: ISO sequence orthology

Genes annotated directly (1):
- Rpl18 (ribosomal protein L18): ISO from OMIM; ISO from ClinVar PMID:25741868

Disease: Diamond-Blackfan anemia 18
A Diamond-Blackfan anemia that has material basis in heterozygous mutation in the RPL18 gene on chromosome 19q13.33.
Identifier: DOID:0111896
Synonyms: DBA18; RPL18-RELATED CONDITION; RPL18-related Diamond-Blackfan anemia
Parent terms: is a autosomal dominant disease; is a Diamond-Blackfan anemia
